Set: Multiple pterygium syndrome lethal type
Species: Homo sapiens
Database: Enrichr library Rare Diseases GeneRIF Gene Lists
Set type: genes associated with a disease
Resource: https://www.ncbi.nlm.nih.gov/gene/about-generif

Genes (9):
- CHRNA1 (cholinergic receptor nicotinic alpha 1 subunit)
- CHRNB1 (cholinergic receptor nicotinic beta 1 subunit)
- CHRND (cholinergic receptor nicotinic delta subunit)
- CHRNG (cholinergic receptor nicotinic gamma subunit)
- GBE1 (1,4-alpha-glucan branching enzyme 1)
- MYH3 (myosin heavy chain 3)
- RAPSN (receptor associated protein of the synapse)
- RYR1 (ryanodine receptor 1)
- TPM2 (tropomyosin 2)
